Organism: Mus musculus
Source: miEAA, Cellular miRNAome Highly expressed mature

microRNAs (4):
mmu-let-7b-5p mmu-let-7c-5p mmu-let-7e-5p mmu-let-7f-5p

microRNA set: Highly expressed in Cumulus oophorus
